response to TNF agonist
Mus musculus, Gene Ontology annotations

Any process that results in a change in state or activity of a cell or an organism (in terms of movement, secretion, enzyme production, gene expression, etc.) as a result of a TNF agonist stimulus.

Identifier: GO:0061481
Parent terms: is a response to chemical
Aspect: biological process
Evidence codes: IEA electronic annotation; ISO sequence orthology

Genes annotated directly (1):
- Rps3 (ribosomal protein S3): involved in, IEA; ISO
